Organism: Homo sapiens
Source: LncTarD

Positively regulated targets (1):
- WEE1 (WEE1 G2 checkpoint kinase): Hepatocellular carcinoma, ceRNA(miR-101-3p), radiosensitivity(-);apoptosis process(+); PMID 30488993

Regulator (lncRNA or gene): NEAT1_2
